# transporter inhibitor activity

Organism: Homo sapiens
Source: Gene Ontology annotations
Aspect: molecular function
Evidence codes: IDA direct assay; IEA electronic annotation; ISS sequence or structural similarity; TAS traceable author statement

Binds to and stops, prevents, or reduces the activity of a transporter.

Genes annotated directly (7):
- CALM1 (calmodulin 1): enables, IEA
- CALM2 (calmodulin 2): enables, ISS (has input SLC24A4; causally upstream of regulation of calcium-mediated signaling); IEA
- CALM3 (calmodulin 3): enables, IEA
- OSR1 (odd-skipped related transcription factor 1): enables, TAS (has input SLC6A8; part of negative regulation of sodium ion transmembrane transport) PMID:25531585
- PCSK9 (proprotein convertase subtilisin/kexin type 9): enables, IDA (has input LDLR; part of negative regulation of low-density lipoprotein particle receptor catabolic process) PMID:16912035
- PLN (phospholamban): enables, IDA (part of negative regulation of calcium ion import into sarcoplasmic reticulum; has input ATP2A1) PMID:19708671
- STK39 (serine/threonine kinase 39): enables, TAS (has input SLC6A8; part of negative regulation of sodium ion transmembrane transport) PMID:25531585

Further genes annotated to more specific terms (45):
KCNMB2, SCN1B, RACK1, COMMD1, KCNK2, PRKACB, NEDD4, MICU1, WNK4, MCUB, PACSIN3, ITPR1, NEDD4L, STOML3, SLC30A1, CAV3, STX1A, NHERF4, RASA1, DDI2, PRKACG, CAMK2D, ANKRD36C, TMC7, BCL2,
FKBP1B, STOM, TNNI3, AMBP, PHPT1, WWP2, LAMP2, CAV1, CFTR, HAMP, YWHAE, GSTM2, ENSA, STOML1, KCNE4, SCN3B, PRKACA, KCNV1, ANO9, LAMP1

Identifier: GO:0141110
Parent terms: is a molecular function inhibitor activity; is a transporter regulator activity
Child terms with annotated genes: channel inhibitor activity (47); iron ion transmembrane transporter inhibitor activity (1)
